GO term: positive regulation of female receptivity
Species: Homo sapiens
Database: Gene Ontology annotations
Description: Any process that activates or increases the receptiveness of a female to male advances.
Identifier: GO:0045925
Synonyms: up regulation of female receptivity; up-regulation of female receptivity; upregulation of female receptivity
Parent terms: is a regulation of female receptivity
Aspect: biological process
Evidence codes: IEA electronic annotation

Genes annotated directly (2):
- NCOA1 (nuclear receptor coactivator 1): involved in, IEA
- OXT (oxytocin/neurophysin I prepropeptide): involved in, IEA
